Gene list: REACTOME_METABOLISM_OF_AMINE_DERIVED_HORMONES
Species: Mus musculus
Database: MSigDB 2026.2.Mm, Reactome pathways
Description: Metabolism of amine-derived hormones
Exact source: R-MMU-209776

Members (21):
- Aanat (arylalkylamine N-acetyltransferase)
- Asmt (acetylserotonin O-methyltransferase)
- Cav1 (caveolin 1, caveolae protein)
- Cga (glycoprotein hormones, alpha subunit)
- Dbh (dopamine beta hydroxylase)
- Ddc (dopa decarboxylase)
- Dio1 (deiodinase, iodothyronine, type I)
- Dio3 (deiodinase, iodothyronine type III)
- Duox1 (dual oxidase 1)
- Duox2 (dual oxidase 2)
- Duoxa1 (dual oxidase maturation factor 1)
- Duoxa2 (dual oxidase maturation factor 2)
- Iyd (iodotyrosine deiodinase)
- Pnmt (phenylethanolamine-N-methyltransferase)
- Slc5a5 (solute carrier family 5 (sodium iodide symporter), member 5)
- Th (tyrosine hydroxylase)
- Tph1 (tryptophan hydroxylase 1)
- Tph2 (tryptophan hydroxylase 2)
- Tpo (thyroid peroxidase)
- Tshb (thyroid stimulating hormone, beta subunit)
- Txndc11 (thioredoxin domain containing 11)
